Organism: Macaca mulatta
Source: Gene Ontology annotations
Aspect: biological process
Evidence codes: IEA electronic annotation

Genes annotated directly (1):
- HSD11B1 (hydroxysteroid 11-beta dehydrogenase 1): involved in, IEA

GO term: glucocorticoid catabolic process
The chemical reactions and pathways resulting in the breakdown of glucocorticoids, hormonal C21 corticosteroids synthesized from cholesterol.
Identifier: GO:0006713
Synonyms: glucocorticoid breakdown; glucocorticoid catabolism; glucocorticoid degradation
Parent terms: is a steroid catabolic process; is a glucocorticoid metabolic process
